# gga-miR-1689-5p

Organism: Gallus gallus
Source: miRDB v6.0
Method: targets predicted by MirTarget, scored from 50 to 100; a score above 80 is most likely real

Predicted targets, score 80 to 90 (97):
- TENM1 (teneurin transmembrane protein 1)
- XKR6 (XK related 6)
- TTLL5 (tubulin tyrosine ligase like 5)
- EIF4G3 (eukaryotic translation initiation factor 4 gamma 3)
- TTC7A (tetratricopeptide repeat domain 7A)
- PTCHD3 (patched domain containing 3)
- ZFHX3 (zinc finger homeobox 3)
- C3orf18 (C3orf18 homolog)
- PTPN1 (protein tyrosine phosphatase non-receptor type 1)
- NCK1 (NCK adaptor protein 1)
- UCK1 (uridine-cytidine kinase 1)
- SMG5 (SMG5, nonsense mediated mRNA decay factor)
- SLAIN2 (SLAIN motif family member 2)
- BCL2L14 (BCL2 like 14)
- TENT5A (terminal nucleotidyltransferase 5A)
- HSD17B11 (hydroxysteroid 17-beta dehydrogenase 11)
- GRID1 (glutamate ionotropic receptor delta type subunit 1)
- ARRDC2 (arrestin domain containing 2)
- GRIK3 (glutamate ionotropic receptor kainate type subunit 3)
- RABEP1 (rabaptin, RAB GTPase binding effector protein 1)
- PHETA2 (PH domain containing endocytic trafficking adaptor 2)
- NCDN (neurochondrin)
- LOC421690 (vacuolar protein 8-like)
- CD200 (CD200 molecule)
- RUNX1T1 (RUNX1 translocation partner 1)
- AASS (aminoadipate-semialdehyde synthase)
- HELZ2 (helicase with zinc finger 2)
- NMT2 (N-myristoyltransferase 2)
- MAP2 (microtubule associated protein 2)
- ATP2B1 (ATPase plasma membrane Ca2+ transporting 1)
- SOCS1 (suppressor of cytokine signaling 1)
- SYT13 (synaptotagmin 13)
- SAMD8 (sterile alpha motif domain containing 8)
- FKBP5 (FK506 binding protein 5)
- CREBL2 (cAMP responsive element binding protein like 2)
- LYG4 (lysozyme g4)
- RSU1 (Ras suppressor protein 1)
- MYZAP (myocardial zonula adherens protein)
- NTRK2 (neurotrophic receptor tyrosine kinase 2)
- DCAF7 (DDB1 and CUL4 associated factor 7)
- CSNK1A1 (casein kinase 1 alpha 1)
- ABI1 (abl interactor 1)
- DEF6 (DEF6, guanine nucleotide exchange factor)
- HAPSTR1 (HUWE1 associated protein modifying stress responses)
- NFAT5 (nuclear factor of activated T-cells 5)
- MAGI2 (membrane associated guanylate kinase, WW and PDZ domain containing 2)
- DENND5A (DENN domain containing 5A)
- ATAD5 (ATPase family, AAA domain containing 5)
- SNRK (SNF related kinase)
- OR52B2 (olfactory receptor family 52 subfamily B member 2)
- BRWD3 (bromodomain and WD repeat domain containing 3)
- LMOD1 (leiomodin 1)
- C6orf106 (C6orf106 homolog)
- PPP2R5E (protein phosphatase 2 regulatory subunit B'epsilon)
- RCC1L (RCC1 like)
- TERF2IP (TERF2 interacting protein)
- RBPJL (recombination signal binding protein for immunoglobulin kappa J region like)
- MEGF11 (multiple EGF like domains 11)
- TCP11 (t-complex 11)
- CLOCK (clock circadian regulator)
- GOT2 (glutamic-oxaloacetic transaminase 2)
- CEP44 (centrosomal protein 44)
- RHPN1 (rhophilin Rho GTPase binding protein 1)
- CPS1 (carbamoyl-phosphate synthase 1)
- ACSBG1 (acyl-CoA synthetase bubblegum family member 1)
- FBXO21 (F-box protein 21)
- CNOT6L (CCR4-NOT transcription complex subunit 6 like)
- TUBGCP4 (tubulin gamma complex associated protein 4)
- MGLL (monoglyceride lipase)
- TP53I3 (tumor protein p53 inducible protein 3)
- DISP3 (dispatched RND transporter family member 3)
- PPAT (phosphoribosyl pyrophosphate amidotransferase)
- PCGF3 (polycomb group ring finger 3)
- DLC1 (DLC1 Rho GTPase activating protein)
- THUMPD1 (THUMP domain containing 1)
- ARHGEF9 (Cdc42 guanine nucleotide exchange factor 9)
- CDK17 (cyclin dependent kinase 17)
- NENF (neudesin neurotrophic factor)
- UPRT (uracil phosphoribosyltransferase homolog)
- FGFR3 (fibroblast growth factor receptor 3)
- ST6GAL1 (ST6 beta-galactoside alpha-2,6-sialyltransferase 1)
- MKL2 (MKL1/myocardin like 2)
- DOLPP1 (dolichyldiphosphatase 1)
- AGTR1 (angiotensin II receptor type 1)
- NDFIP1 (Nedd4 family interacting protein 1)
- TRAPPC4 (trafficking protein particle complex 4)
- OSBPL3 (oxysterol binding protein like 3)
- TNFSF10 (tumor necrosis factor superfamily member 10)
- STOX2 (storkhead box 2)
- CD44 (CD44 molecule)
- ADD1 (adducin 1)
- SALL1 (spalt like transcription factor 1)
- PRRC1 (proline rich coiled-coil 1)
- TTI2 (TELO2 interacting protein 2)
- CMKLR1 (chemerin chemokine-like receptor 1)
- TBPL1 (TATA-box binding protein like 1)
- DOT1L (DOT1 like histone lysine methyltransferase)

Predicted targets, score 90 to 100 (40):
- AQP4 (aquaporin 4)
- ARMC4 (armadillo repeat containing 4)
- ASXL2 (additional sex combs like 2, transcriptional regulator)
- ATG4B (autophagy related 4B cysteine peptidase)
- ATXN1L (ataxin 1 like)
- AUTS2 (activator of transcription and developmental regulator AUTS2)
- BCAT1 (branched chain amino acid transaminase 1)
- BCL9 (BCL9 transcription coactivator)
- CAPN8 (calpain 8)
- DHTKD1 (dehydrogenase E1 and transketolase domain containing 1)
- DIAPH2 (diaphanous related formin 2)
- EIF4ENIF1 (eukaryotic translation initiation factor 4E nuclear import factor 1)
- ENC1 (ectodermal-neural cortex 1)
- F5 (coagulation factor V)
- GABPA (GA binding protein transcription factor alpha subunit)
- GPR12 (G protein-coupled receptor 12)
- IFT70A (intraflagellar transport 70A)
- KBTBD11 (kelch repeat and BTB domain containing 11)
- KIF3B (kinesin family member 3B)
- LNPEP (leucyl and cystinyl aminopeptidase)
- MAP4 (microtubule associated protein 4)
- MAPRE1 (microtubule associated protein RP/EB family member 1)
- MARCHF4 (membrane associated ring-CH-type finger 4)
- MDM2 (MDM2 proto-oncogene)
- MKX (mohawk homeobox)
- MYBPC3 (myosin binding protein C3)
- NALCN (sodium leak channel, non-selective)
- NF1 (neurofibromin 1)
- OPRM1 (opioid receptor mu 1)
- PDCD11 (programmed cell death 11)
- PLEKHD1 (pleckstrin homology and coiled-coil domain containing D1)
- PPIP5K1 (diphosphoinositol pentakisphosphate kinase 1)
- PPM1L (protein phosphatase, Mg2+/Mn2+ dependent 1L)
- REEP1 (receptor accessory protein 1)
- SAP30BP (SAP30 binding protein)
- SLC35B4 (solute carrier family 35 member B4)
- SRI (sorcin)
- STK4 (serine/threonine kinase 4)
- TEX9 (testis expressed 9)
- WIPI2 (WD repeat domain, phosphoinositide interacting 2)

Transcript models since retired from RefSeq, score 80 or more (64):
XM_001232477, XM_004938330, XM_004939641, XM_004941065, XM_004943989, XM_004948726, XM_015275509, XM_015276539, XM_015276553, XM_015276555, XM_015276556, XM_015277612, XM_015277946, XM_015278917, XM_015279424, XM_015279475, XM_015279877, XM_015280251, XM_015280252, XM_015280478, XM_015280479, XM_015280774, XM_015280783, XM_015281665, XM_015281831,
XM_015281832, XM_015281833, XM_015281836, XM_015281838, XM_015285550, XM_015285551, XM_015285719, XM_015285766, XM_015285768, XM_015285771, XM_015286093, XM_015287588, XM_015287892, XM_015292149, XM_015292150, XM_015292151, XM_015292152, XM_015292153, XM_015292157, XM_015292235, XM_015292237, XM_015292238, XM_015292240, XM_015292241, XM_015292751,
XM_015292778, XM_015293332, XM_015294271, XM_015294276, XM_015296187, XM_015296363, XM_015298319, XM_015299146, XM_415449, XM_417330, XM_420892, XM_421181, XM_423016, XM_425297
